Organism: Homo sapiens
Source: Gene Ontology annotations
Aspect: cellular component
Evidence codes: IDA direct assay; NAS non-traceable author statement

Genes annotated directly (6):
- ATAD5 (ATPase family AAA domain containing 5): part of, IDA PMID:23277426; NAS PMID:38871854
- RFC1 (replication factor C subunit 1): part of, IDA PMID:23277426
- RFC2 (replication factor C subunit 2): part of, NAS PMID:38871854
- RFC3 (replication factor C subunit 3): part of, NAS PMID:38871854
- RFC4 (replication factor C subunit 4): part of, IDA PMID:23277426; NAS PMID:38871854
- RFC5 (replication factor C subunit 5): part of, NAS PMID:38871854

GO term: Elg1 RFC-like complex
A pentameric replication factor C (RLC) complex, which unloads the DNA polymerase processivity factor proliferating cell nuclear antigen (PCNA) from chromatin and has roles in telomere length regulation and other aspects of genome stability. In Saccharomyces the subunits are known as Elg1p, Rfc2p, Rfc3p, Rfc4p, and Rfc5p.
Identifier: GO:0031391
Synonyms: Elg1-RFC; Elg1-RLC; RFC (Elg1)
Parent terms: is a catalytic complex; part of chromosome
